slc22a12
Homo sapiens, Harmonizome dataset GeneRIF Biological Term Annotations

solute carrier family 22 (organic anion/urate transporter), member 12. The protein encoded by this gene is a member of the organic anion transporter (OAT) family, and it acts as a urate transporter to regulate urate levels in blood. This protein is an integral membrane protein primarily found in epithelial cells of the proximal tubule of the kidney. An elevated level of serum urate, hyperuricemia, is associated with increased incidences of gout, and mutations in this gene cause renal hypouricemia type 1. Alternative splicing results in multiple transcript variants. [provided by RefSeq, Jan 2013] (NCBI Entrez Gene Database, 116085)

Set type: biological term
Association: gene-biological term associations from literature-supported statements describing functions of genes
Measurement: association by literature curation

Genes (5):
- ABCG2 (ATP binding cassette subfamily G member 2 (JR blood group))
- LRP2 (LDL receptor related protein 2)
- MTHFR (methylenetetrahydrofolate reductase)
- SLC22A12 (solute carrier family 22 member 12)
- SLC2A9 (solute carrier family 2 member 9)
